protein targeting
Homo sapiens, Harmonizome dataset GO Biological Process Annotations 2025

The process of targeting specific proteins to particular membrane-bounded subcellular organelles. Usually requires an organelle specific protein sequence motif. (Gene Ontology, GO_0006605)

Link: http://amigo.geneontology.org/amigo/term/GO:0006605
Set type: biological process
Association: gene-biological process associations from curated gene annotations
Measurement: association by literature curation

Genes (137):
- AKAP6 (A-kinase anchoring protein 6)
- ANKRD10 (ankyrin repeat domain 10)
- ANKRD6 (ankyrin repeat domain 6)
- AP1M2 (adaptor related protein complex 1 subunit mu 2)
- AP1S3 (adaptor related protein complex 1 subunit sigma 3)
- AP3D1 (adaptor related protein complex 3 subunit delta 1)
- AP4B1 (adaptor related protein complex 4 subunit beta 1)
- AP4E1 (adaptor related protein complex 4 subunit epsilon 1)
- AP4M1 (adaptor related protein complex 4 subunit mu 1)
- AP4S1 (adaptor related protein complex 4 subunit sigma 1)
- AQP11 (aquaporin 11)
- ARL6 (ARF like GTPase 6)
- ATG3 (autophagy related 3)
- AURKAIP1 (aurora kinase A interacting protein 1)
- BCAP31 (B cell receptor associated protein 31)
- CACNG3 (calcium voltage-gated channel auxiliary subunit gamma 3)
- CDC37 (cell division cycle 37, HSP90 cochaperone)
- DNAJC19 (DnaJ heat shock protein family (Hsp40) member C19)
- EDEM1 (ER degradation enhancing alpha-mannosidase like protein 1)
- FBXO7 (F-box protein 7)
- FIS1 (fission, mitochondrial 1)
- GABARAP (GABA type A receptor-associated protein)
- GDAP1 (ganglioside induced differentiation associated protein 1)
- GIPC1 (GIPC PDZ domain containing family member 1)
- GOLGA7 (golgin A7)
- GOLGA7B (golgin A7 family member B)
- GOLPH3 (golgi phosphoprotein 3)
- GOLPH3L (golgi phosphoprotein 3 like)
- HAP1 (huntingtin associated protein 1)
- HOMER3 (homer scaffold protein 3)
- HPS4 (HPS4 biogenesis of lysosomal organelles complex 3 subunit 2)
- ICMT (isoprenylcysteine carboxyl methyltransferase)
- KATNB1 (katanin regulatory subunit B1)
- KIF13B (kinesin family member 13B)
- KRTAP11-1 (keratin associated protein 11-1)
- LAMP2 (lysosome associated membrane protein 2)
- LONP2 (lon peptidase 2, peroxisomal)
- LTBP3 (latent transforming growth factor beta binding protein 3)
- MAN1A1 (mannosidase alpha class 1A member 1)
- MFF (mitochondrial fission factor)
- MFN2 (mitofusin 2)
- MGARP (mitochondria localized glutamic acid rich protein)
- MICALL1 (MICAL like 1)
- MPZ (myelin protein zero)
- MYO1E (myosin IE)
- NACA (nascent polypeptide associated complex subunit alpha)
- NACA2 (nascent polypeptide associated complex subunit alpha 2)
- NACAD (NAC alpha domain containing)
- NCF1 (neutrophil cytosolic factor 1)
- NLGN1 (neuroligin 1)
- NRARP (NOTCH regulated ankyrin repeat protein)
- PARD3 (par-3 family cell polarity regulator)
- PDZD2 (PDZ domain containing 2)
- PEX12 (peroxisomal biogenesis factor 12)
- PEX16 (peroxisomal biogenesis factor 16)
- PEX19 (peroxisomal biogenesis factor 19)
- PEX5 (peroxisomal biogenesis factor 5)
- PEX6 (peroxisomal biogenesis factor 6)
- PIK3R4 (phosphoinositide-3-kinase regulatory subunit 4)
- PIKFYVE (phosphoinositide kinase, FYVE-type zinc finger containing)
- PITRM1 (pitrilysin metallopeptidase 1)
- PML (PML nuclear body scaffold)
- POFUT3 (protein O-fucosyltransferase 3)
- PRKCI (protein kinase C iota)
- RAB3IP (RAB3A interacting protein)
- RABGEF1 (RAB guanine nucleotide exchange factor 1)
- RASSF9 (Ras association domain family member 9)
- RPL11 (ribosomal protein L11)
- RTP1 (receptor transporter protein 1)
- RTP2 (receptor transporter protein 2)
- RTP3 (receptor transporter protein 3)
- RTP4 (receptor transporter protein 4)
- RTP5 (receptor transporter protein 5 (putative))
- SDCBP (syndecan binding protein)
- SEC61A1 (SEC61 translocon subunit alpha 1)
- SEC61G (SEC61 translocon subunit gamma)
- SEC63 (SEC63 protein translocation regulator)
- SORL1 (sortilin related receptor 1)
- SPCS1 (signal peptidase complex subunit 1)
- SPCS2 (signal peptidase complex subunit 2)
- SPCS3 (signal peptidase complex subunit 3)
- SRP14 (signal recognition particle 14)
- SRP54 (signal recognition particle 54)
- SRPRA (SRP receptor subunit alpha)
- SRPRB (SRP receptor subunit beta)
- TAOK2 (TAO kinase 2)
- TIMM10 (translocase of inner mitochondrial membrane 10)
- TIMM13 (translocase of inner mitochondrial membrane 13)
- TIMM17A (translocase of inner mitochondrial membrane 17A)
- TIMM17B (translocase of inner mitochondrial membrane 17B)
- TIMM23 (translocase of inner mitochondrial membrane 23)
- TIMM44 (translocase of inner mitochondrial membrane 44)
- TIMM8B (translocase of inner mitochondrial membrane 8 homolog B)
- TIMM9 (translocase of inner mitochondrial membrane 9)
- TOMM20 (translocase of outer mitochondrial membrane 20)
- TOMM22 (translocase of outer mitochondrial membrane 22)
- TOMM34 (translocase of outer mitochondrial membrane 34)
- TOMM40 (translocase of outer mitochondrial membrane 40)
- TOMM5 (translocase of outer mitochondrial membrane 5)
- TOMM7 (translocase of outer mitochondrial membrane 7)
- TOMM70 (translocase of outer mitochondrial membrane 70)
- TRAK1 (trafficking kinesin protein 1)
- TRAK2 (trafficking kinesin protein 2)
- TSPO (translocator protein)
- VPS13A (vacuolar protein sorting 13 homolog A)
- VPS13C (vacuolar protein sorting 13 homolog C)
- VPS13D (vacuolar protein sorting 13 homolog D)
- VPS37A (VPS37A subunit of ESCRT-I)
- VPS37B (VPS37B subunit of ESCRT-I)
- VPS37C (VPS37C subunit of ESCRT-I)
- VPS37D (VPS37D subunit of ESCRT-I)
- VPS41 (VPS41 subunit of HOPS complex)
- VPS8 (VPS8 subunit of CORVET complex)
- YIF1B (Yip1 interacting factor homolog B, membrane trafficking protein)
- ZDHHC1 (zDHHC palmitoyltransferase 1)
- ZDHHC11 (zDHHC palmitoyltransferase 11)
- ZDHHC11B (zDHHC palmitoyltransferase 11B (putative))
- ZDHHC12 (zDHHC palmitoyltransferase 12)
- ZDHHC14 (zDHHC palmitoyltransferase 14)
- ZDHHC15 (zDHHC palmitoyltransferase 15)
- ZDHHC18 (zDHHC palmitoyltransferase 18)
- ZDHHC19 (zDHHC palmitoyltransferase 19)
- ZDHHC2 (zDHHC palmitoyltransferase 2)
- ZDHHC20 (zDHHC palmitoyltransferase 20)
- ZDHHC21 (zDHHC palmitoyltransferase 21)
- ZDHHC22 (zDHHC palmitoyltransferase 22)
- ZDHHC23 (zDHHC palmitoyltransferase 23)
- ZDHHC24 (zDHHC palmitoyltransferase 24)
- ZDHHC3 (zDHHC palmitoyltransferase 3)
- ZDHHC4 (zDHHC palmitoyltransferase 4)
- ZDHHC6 (zDHHC palmitoyltransferase 6)
- ZDHHC7 (zDHHC palmitoyltransferase 7)
- ZDHHC9 (zDHHC palmitoyltransferase 9)
- ZFAND2A (zinc finger AN1-type containing 2A)
- ZFAND2B (zinc finger AN1-type containing 2B)
- ZFAND6 (zinc finger AN1-type containing 6)
- ZNF260 (zinc finger protein 260)
